# T Follicular Helper cell - Lymph Node

Organism: Homo sapiens
Source: Enrichr library HuBMAP ASCTplusB augmented 2022
Set type: marker genes of a cell type
Resource: https://hubmapconsortium.github.io/ccf-asct-reporter/

Genes (107):
- ITGAL (integrin subunit alpha L)
- TRBV7-2 (T cell receptor beta variable 7-2)
- TRAV13-2 (T cell receptor alpha variable 13-2)
- TRAV2 (T cell receptor alpha variable 2)
- PDCD1 (programmed cell death 1)
- CD247 (CD247 molecule)
- TRBV20-1 (T cell receptor beta variable 20-1)
- IL7R (interleukin 7 receptor)
- CCR7 (C-C motif chemokine receptor 7)
- BATF (basic leucine zipper ATF-like transcription factor)
- CD40LG (CD40 ligand)
- EVI2A (ecotropic viral integration site 2A)
- TRBV6-6 (T cell receptor beta variable 6-6)
- PSTPIP1 (proline-serine-threonine phosphatase interacting protein 1)
- CD28 (CD28 molecule)
- TRBV5-6 (T cell receptor beta variable 5-6)
- PTPN7 (protein tyrosine phosphatase non-receptor type 7)
- TRBV10-3 (T cell receptor beta variable 10-3)
- FASLG (Fas ligand)
- TRAV13-1 (T cell receptor alpha variable 13-1)
- SAMSN1 (SAM domain, SH3 domain and nuclear localization signals 1)
- CXCR4 (C-X-C motif chemokine receptor 4)
- TRBV19 (T cell receptor beta variable 19)
- SKAP1 (src kinase associated phosphoprotein 1)
- CCR4 (C-C motif chemokine receptor 4)
- TRBV2 (T cell receptor beta variable 2)
- PYHIN1 (pyrin and HIN domain family member 1)
- TRAV5 (T cell receptor alpha variable 5)
- TRAV8-3 (T cell receptor alpha variable 8-3)
- TRAV27 (T cell receptor alpha variable 27)
- TRAV41 (T cell receptor alpha variable 41)
- TRBV7-3 (T cell receptor beta variable 7-3)
- TRAV26-2 (T cell receptor alpha variable 26-2)
- IL16 (interleukin 16)
- CD5 (CD5 molecule)
- TRAF3IP3 (TRAF3 interacting protein 3)
- TRBV5-1 (T cell receptor beta variable 5-1)
- CD3D (CD3 delta subunit of T-cell receptor complex)
- TRAV12-3 (T cell receptor alpha variable 12-3)
- ITM2A (integral membrane protein 2A)
- SLAMF1 (signaling lymphocytic activation molecule family member 1)
- CTLA4 (cytotoxic T-lymphocyte associated protein 4)
- TRAV21 (T cell receptor alpha variable 21)
- TNFRSF4 (TNF receptor superfamily member 4)
- TRAV8-4 (T cell receptor alpha variable 8-4)
- HCLS1 (hematopoietic cell-specific Lyn substrate 1)
- GPR171 (G protein-coupled receptor 171)
- CD4 (CD4 molecule)
- PATL2 (PAT1 homolog 2)
- GMFG (glia maturation factor gamma)
- TRAV6 (T cell receptor alpha variable 6)
- TRBV7-8 (T cell receptor beta variable 7-8)
- MAF (MAF bZIP transcription factor)
- IL2RG (interleukin 2 receptor subunit gamma)
- TRAV38-1 (T cell receptor alpha variable 38-1)
- ZNF831 (zinc finger protein 831)
- SIRPG (signal regulatory protein gamma)
- TRAV23DV6 (T cell receptor alpha variable 23/delta variable 6)
- GATA3 (GATA binding protein 3)
- UBASH3A (ubiquitin associated and SH3 domain containing A)
- TRBV12-3 (T cell receptor beta variable 12-3)
- TRAV8-2 (T cell receptor alpha variable 8-2)
- ICOS (inducible T cell costimulator)
- TRAT1 (T cell receptor associated transmembrane adaptor 1)
- TRAV26-1 (T cell receptor alpha variable 26-1)
- TIGIT (T cell immunoreceptor with Ig and ITIM domains)
- TRAV36DV7 (T cell receptor alpha variable 36/delta variable 7)
- TRAV9-2 (T cell receptor alpha variable 9-2)
- LAT (linker for activation of T cells)
- SNX20 (sorting nexin 20)
- TRBC1 (T cell receptor beta constant 1)
- CD3E (CD3 epsilon subunit of T-cell receptor complex)
- CYTIP (cytohesin 1 interacting protein)
- TRAV25 (T cell receptor alpha variable 25)
- PRF1 (perforin 1)
- TRBV3-1 (T cell receptor beta variable 3-1)
- TRAV4 (T cell receptor alpha variable 4)
- TRBV6-1 (T cell receptor beta variable 6-1)
- TRBV5-4 (T cell receptor beta variable 5-4)
- IL2RB (interleukin 2 receptor subunit beta)
- STAT4 (signal transducer and activator of transcription 4)
- TRBV9 (T cell receptor beta variable 9)
- CD52 (CD52 molecule)
- TRAV8-6 (T cell receptor alpha variable 8-6)
- TRBV21-1 (T cell receptor beta variable 21-1 (pseudogene))
- TCF7 (transcription factor 7)
- THEMIS (thymocyte selection associated)
- SH2D1A (SH2 domain containing 1A)
- TRAV12-2 (T cell receptor alpha variable 12-2)
- TNFSF8 (TNF superfamily member 8)
- TRAV22 (T cell receptor alpha variable 22)
- TRAV16 (T cell receptor alpha variable 16)
- TRBV29-1 (T cell receptor beta variable 29-1)
- CXCR5 (C-X-C motif chemokine receptor 5)
- CD3G (CD3 gamma subunit of T-cell receptor complex)
- TRAV14DV4 (T cell receptor alpha variable 14/delta variable 4)
- TRAV29DV5 (T cell receptor alpha variable 29/delta variable 5)
- IL2RA (interleukin 2 receptor subunit alpha)
- TRBV18 (T cell receptor beta variable 18)
- TRAV19 (T cell receptor alpha variable 19)
- TRAV12-1 (T cell receptor alpha variable 12-1)
- TRBV6-5 (T cell receptor beta variable 6-5)
- CD2 (CD2 molecule)
- TRAV20 (T cell receptor alpha variable 20)
- CD69 (CD69 molecule)
- TRAV17 (T cell receptor alpha variable 17)
- TRAV8-1 (T cell receptor alpha variable 8-1)
